microRNA set: negative regulation of iron ion import across plasma membrane (GO:1904439)
Species: Homo sapiens
Database: miEAA, GO Annotations indirect mature

microRNAs (26):
- hsa-miR-7705
- hsa-miR-4735-3p
- hsa-miR-18a-5p
- hsa-miR-3118
- hsa-miR-6815-3p
- hsa-miR-5002-3p
- hsa-miR-4276
- hsa-miR-3916
- hsa-miR-4644
- hsa-miR-4539
- hsa-miR-18b-5p
- hsa-miR-4521
- hsa-miR-147b-3p
- hsa-miR-5192
- hsa-miR-5693
- hsa-miR-1285-5p
- hsa-miR-4306
- hsa-miR-103b
- hsa-miR-194-3p
- hsa-miR-21-5p
- hsa-miR-6859-5p
- hsa-miR-210-3p
- hsa-miR-3125
- hsa-miR-185-5p
- hsa-miR-6515-3p
- hsa-miR-134-5p
